hexose transmembrane transport
Homo sapiens, Harmonizome dataset GO Biological Process Annotations 2025

The directed movement of hexose across a membrane by means of some agent such as a transporter or pore. Hexoses are any aldoses with a chain of six carbon atoms in the molecule. (Gene Ontology, GO_0035428)

Link: http://amigo.geneontology.org/amigo/term/GO:0008645
Set type: biological process
Association: gene-biological process associations from curated gene annotations
Measurement: association by literature curation

Genes (23):
PPARD, PPBP, SLC2A1, SLC2A10, SLC2A11, SLC2A12, SLC2A14, SLC2A2, SLC2A3, SLC2A4, SLC2A5, SLC2A6, SLC2A7, SLC2A8, SLC2A9, SLC45A1, SLC45A3, SLC50A1, SLC5A1, SLC5A10, SLC5A2, SLC5A3, SLC5A9
